HP_FUNDUS_HYPERPIGMENTATION
Homo sapiens, MSigDB 2026.2.Hs, Human Phenotype Ontology

Fundus hyperpigmentation. Increased pigmentation of the fundus [HPO_CONTRIBUTOR:DDD_ncarter, https://orcid.org/0000-0003-0986-4123]

Exact source: HP:0011512

Members (7):
- APC (APC regulator of Wnt signaling pathway)
- CAPN5 (calpain 5)
- CFH (complement factor H)
- CFI (complement factor I)
- EFEMP1 (EGF-like fibulin extracellular matrix protein 1)
- MUTYH (mutY DNA glycosylase)
- POU3F4 (POU class 3 homeobox 4)
